# GTPase regulator activity (GO:0030695)

Organism: Caenorhabditis elegans
Source: WormEnrichr library GO Molecular Function AutoRIF
Set type: genes linked to the term through PubMed papers that mention both

Genes (65):
- sem-5 (Sex muscle abnormal protein 5)
- slt-1 (Slit homolog 1 protein)
- rme-6 (Receptor-mediated endocytosis protein 6)
- rbg-3 (Rab-GAP TBC domain-containing protein)
- ric-8 (Chaperone ric-8;Synembryn;Synembryn-A)
- mig-2 (Ras-related C3 botulinum toxin substrate 1;Signal recognition particle protein)
- cnt-2 (Arf-GAP with ANK repeat and PH domain-containing protein cnt-2)
- sax-3 (Protein sax-3)
- sli-1 (E3 ubiquitin-protein ligase CBL)
- dyrb-1 (Dynein light chain roadblock)
- gpa-16 (Guanine nucleotide-binding protein alpha-16 subunit)
- unc-73 (CRAL-TRIO domain-containing protein;DH domain-containing protein;Rho guanine nucleotide exchange factor 26;Triple functional domain protein)
- nmy-2 (Myosin-11)
- let-23 (Receptor tyrosine-protein kinase let-23;receptor protein-tyrosine kinase)
- gpr-1 (G-protein regulator 1)
- unc-64 (Syntaxin-1A homolog)
- mel-26 (Protein maternal effect lethal 26;Protein roadkill)
- dop-3 (Dopamine receptor 3)
- wsp-1 (CRIB domain-containing protein)
- dyn-1 (Dynamin)
- gpb-1 (Guanine nucleotide-binding protein subunit beta-1;WD_REPEATS_REGION domain-containing protein)
- amx-2 (monoamine oxidase)
- rab-7 (Ras-related protein Rab-7a)
- F46C5.9 (WD_REPEATS_REGION domain-containing protein)
- rheb-1 (GTP-binding protein Rheb homolog 1)
- egl-10 (Regulator of G-protein signaling egl-10)
- mrck-1 (Serine/threonine-protein kinase mrck-1;non-specific serine/threonine protein kinase)
- rab-5 (small monomeric GTPase)
- ags-3 (Activator of G protein signaling;TPR_REGION domain-containing protein;Tetratricopeptide repeat protein 28)
- eat-16 (RGS domain-containing protein;Regulator of G-protein signaling 7)
- unc-6 (Netrin unc-6)
- gap-3 (Ras-GAP domain-containing protein;SH2 domain-containing protein)
- nop-1 (Pseudocleavage protein nop-1)
- rsbp-1 (Abi_C domain-containing protein)
- let-502 (Rho-associated protein kinase let-502)
- pkc-3 (Protein kinase C-like 3)
- cdc-42 (Cell division control protein 42 homolog)
- tbc-2 (PH domain-containing protein)
- gap-2 (Ras GTPase-activating protein gap-2)
- chin-1 (Chimerin 2)
- unc-115 (Actin-binding lim zn-finger protein limatin involved in axon guidance)
- unc-40 (Netrin receptor unc-40)
- gpb-2 (Guanine nucleotide-binding protein subunit beta-2)
- rab-3 (Ras-related protein Rab-3)
- aex-3 (MAP kinase-activating death domain protein)
- goa-1 (Guanine nucleotide-binding protein G(o) subunit alpha)
- ran-2 (Ran GTPase-activating protein 2)
- dop-1 (Dopamine receptor 1)
- gpr-2 (G-protein regulator 2)
- gap-1 (C2 domain-containing protein;GTPase Activating Protein family;Ras GTPase-activating protein gap-1)
- wdr-46 (WD repeat-containing protein 46)
- egl-30 (Guanine nucleotide-binding protein subunit alpha)
- epc-1 (Enhancer of polycomb-like protein)
- par-3 (PDZ domain-containing protein;Partitioning defective protein 3)
- rgs-7 (C2 domain-containing protein;RGS domain-containing protein;Regulator of G-protein signaling rgs-7)
- pac-1 (GTPase-activating protein pac-1;PH domain-containing protein;Rho-GAP domain-containing protein)
- rgs-9 (Regulator of G-protein signaling rgs-9)
- let-60 (Ras protein let-60)
- rho-1 (Ras-like GTP-binding protein rhoA)
- lin-5 (Spindle apparatus protein lin-5)
- hal-3 (uncharacterized protein)
- vab-8 (Kinesin-like protein vab-8)
- unc-31 (Calcium-dependent secretion activator)
- ark-1 (Ack-related non-receptor tyrosine kinase)
- ced-10 (Ras-related protein ced-10)
